positive regulation of RNA polymerase II transcription preinitiation complex assembly
Mus musculus, Gene Ontology annotations

Any process that activates or increases the frequency, rate or extent of RNA polymerase II transcriptional preinitiation complex assembly.

Identifier: GO:0045899
Synonyms: positive regulation of RNA polymerase II transcriptional pre-initiation complex assembly; positive regulation of RNA polymerase II transcriptional pre-initiation complex biosynthesis; positive regulation of RNA polymerase II transcriptional preinitiation complex assembly; positive regulation of RNA polymerase II transcriptional preinitiation complex formation; up regulation of RNA polymerase II transcriptional preinitiation complex assembly; up-regulation of RNA polymerase II transcriptional preinitiation complex assembly
Parent terms: is a positive regulation of protein-containing complex assembly; is a regulation of RNA polymerase II transcription preinitiation complex assembly; is a positive regulation of transcription initiation by RNA polymerase II
Regulates: positively regulates RNA polymerase II preinitiation complex assembly
Aspect: biological process
Evidence codes: IBA biological aspect of ancestor; IDA direct assay; IEA electronic annotation; IMP mutant phenotype; ISO sequence orthology

Genes annotated directly (8):
- Sub1 (SUB1 homolog, transcriptional regulator): involved in, IBA
- Trp53 (transformation related protein 53): involved in, IEA; ISO
- Creb1 (cAMP responsive element binding protein 1): involved in, ISO; IEA
- Ahr (aryl-hydrocarbon receptor): acts upstream of or within, IDA PMID:8215422
- Psmc6 (proteasome (prosome, macropain) 26S subunit, ATPase, 6): involved in, IBA
- Cand1 (cullin associated and neddylation disassociated 1): involved in, ISO; IEA
- Ikzf1 (IKAROS family zinc finger 1): acts upstream of or within, IMP PMID:21245044
- Wnt10b (WNT family member 10B): acts upstream of or within, IDA PMID:19056892
